# abnormal maternal nurturing

Organism: Mus musculus
Source: Mouse Genome Informatics, Mammalian Phenotype annotations of single-gene genotypes

anomaly in the behaviors related to a female tending to young

Genes whose perturbation gives this phenotype (79):
- Rims1 (regulating synaptic membrane exocytosis 1): Rims1<tm1Sud>/Rims1<tm1Sud> PMID:11797009
- Oxtr (oxytocin receptor): Oxtr<tm1.1Knis>/Oxtr<tm1.1Knis> PMID:16249339
- lz (lizard): lz/lz
- Adgrl1 (adhesion G protein-coupled receptor L1): Adgrl1<tm1Sud>/Adgrl1<tm1Sud> PMID:11741895
- Gabra1 (gamma-aminobutyric acid type A receptor subunit alpha 1): Gabra1<tm2.1Geh>/Gabra1<+> PMID:15660664
- Thpr: Thpr/Thpr<+>
- Ambp (alpha 1 microglobulin/bikunin precursor): Ambp<tm1Kkm>/Ambp<tm1Kkm> PMID:11145954
- Cadps2 (Ca2+-dependent activator protein for secretion 2): Cadps2<tm1Tfr>/Cadps2<tm1Tfr> PMID:17380209; Cadps2<tm1Tfr>/Cadps2<+> PMID:17380209
- Xrcc5 (X-ray repair complementing 5): Xrcc5<tm1Nus>/Xrcc5<tm1Nus> PMID:12531386
- Slc12a2 (solute carrier family 12, member 2): Slc12a2<tm2Bhk>/Slc12a2<tm2Bhk> PMID:10683373
- Npas3 (neuronal PAS domain protein 3): Npas3<tm1Slm>/Npas3<tm1Slm> PMID:15347806
- Nek8 (NIMA (never in mitosis gene a)-related expressed kinase 8): Nek8<jck>/Nek8<jck> PMID:8510385
- Pcdh15 (protocadherin 15): Pcdh15<av>/Pcdh15<av> PMID:5093631
- Tpst1 (protein-tyrosine sulfotransferase 1): Tpst1<tm1Klm>/Tpst1<tm1Klm> PMID:11964405
- Nsdhl (NAD(P) dependent steroid dehydrogenase-like): Nsdhl<Bpa-1H>/Nsdhl<+> PMID:4588955
- Ldoc1 (regulator of NFKB signaling): Ldoc1<tm1.1Tmki>/Y PMID:25468940
- Epha4 (Eph receptor A4): Epha4<rb-2J>/Epha4<rb-2J>
- Ctnna2 (catenin alpha 2): Ctnna2<cdf>/Ctnna2<cdf> PMID:9060409
- Mbd2 (methyl-CpG binding domain protein 2): Mbd2<tm1Bh>/Mbd2<tm1Bh> PMID:11274056
- Dgki (diacylglycerol kinase, iota): Dgki<tm1Mtop>/Dgki<tm1Mtop> PMID:30985063
- Arv1 (ARV1 homolog, fatty acid homeostasis modulator): Arv1<tm1.2Geno>/Arv1<tm1.2Geno> PMID:29491146
- Rora (RAR-related orphan receptor alpha): Rora<sg>/Rora<sg> PMID:8346298
- Ddc (dopa decarboxylase): Ddc<tm1.1Nwlh>/Ddc<tm1.1Nwlh> PMID:23275025; Ddc<tm1Umon>/Ddc<tm1Umon> PMID:28973165
- Gnal (guanine nucleotide binding protein, alpha stimulating, olfactory type): Gnal<tm1Rax>/Gnal<tm1Rax> PMID:9459443
- Nmbr (neuromedin B receptor): Nmbr<tm1Hoh>/Nmbr<tm1Hoh> PMID:12231437
- Mgat2 (mannoside acetylglucosaminyltransferase 2): Mgat2<tm1.1Jxm>/Mgat2<tm1.1Jxm> PMID:11805078
- Rims2 (regulating synaptic membrane exocytosis 2): Rims2<tm1.1Schc>/Rims2<tm1.1Schc> PMID:17124501
- Hoxb2 (homeobox B2): Hoxb2<tm1Fmr>/Hoxb2<tm1Fmr> PMID:10230789; Hoxb2<tm1Mrc>/Hoxb2<tm1Mrc> PMID:9012503
- Cspg5 (chondroitin sulfate proteoglycan 5): Cspg5<tm1Fgr>/Cspg5<tm1Fgr> PMID:15848802
- Tph2 (tryptophan hydroxylase 2): Tph2<tm1Bdr>/Tph2<tm1Bdr> PMID:19520831
- Irs4 (insulin receptor substrate 4): Irs4<tm1Lhd>/Irs4<tm1Lhd> PMID:10644546
- ita: ita/ita
- Esr1 (estrogen receptor 1 (alpha)): Esr1<tm1Ksk>/Esr1<tm1Ksk> PMID:9832446
- Gatad2b (GATA zinc finger domain containing 2B): Gatad2b<tm1a(EUCOMM)Hmgu>/Gatad2b<+> PMID:38238293
- Shank1 (SH3 and multiple ankyrin repeat domains 1): Shank1<tm1Shng>/Shank1<tm1Shng> PMID:18272690
- Cort (cortistatin): Cort<tm1Ldl>/Cort<tm1Ldl> PMID:21971153
- Lgi4 (leucine-rich repeat LGI family, member 4): Lgi4<clp>/Lgi4<clp> PMID:1652607
- vc (vacillans): vc/vc
- Kcnj6 (potassium inwardly-rectifying channel, subfamily J, member 6): Kcnj6<wv>/Kcnj6<wv>
- Grin1 (glutamate receptor, ionotropic, NMDA1 (zeta 1)): Grin1<tm1.1Phs>/Grin1<+> PMID:10729336
- Cdh23 (cadherin related 23 (otocadherin)): Cdh23<v-bus>/Cdh23<v-bus>
- Slc35c1 (solute carrier family 35, member C1): Slc35c1<tm1Cknr>/Slc35c1<tm1Cknr> PMID:17276979
- Wt (waltzer-type): Wt/Wt<+> PMID:13834122
- Mgat5 (mannoside acetylglucosaminyltransferase 5): Mgat5<tm1Jwd>/Mgat5<tm1Jwd> PMID:10700233
- Glrb (glycine receptor, beta subunit): Glrb<spa>/Glrb<spa>
- Nags (N-acetylglutamate synthase): Nags<tm1(KOMP)Vlcg>/Nags<+> PMID:22503289
- Fign (fidgetin): Fign<fi>/Fign<fi>
- Cacna1a (calcium channel, voltage-dependent, P/Q type, alpha 1A subunit): Cacna1a<tg>/Cacna1a<tg> PMID:13950100
- Anxa4 (annexin A4): Anxa4<Gt(OST134786)Lex>/Anxa4<Gt(OST134786)Lex> PMID:12912993
- Fyn (Fyn proto-oncogene, Src family tyrosine kinase): Fyn<tm1Yik>/Fyn<tm1Yik> PMID:15154672
- Dlg4 (discs large MAGUK scaffold protein 4): Dlg4<tm1.1Tdoi>/Dlg4<tm1.1Tdoi> PMID:23268962
- Prlr (prolactin receptor): Prlr<tm1Cnp>/Prlr<+> PMID:9009200
- eob (eyelids open at birth): eob/eob PMID:1460847
- Chd7 (chromodomain helicase DNA binding protein 7): Chd7<Gt(S20-7E1)Sor>/Chd7<+> PMID:17334657
- Grm1 (glutamate receptor, metabotropic 1): Grm1<rcw-2J>/Grm1<rcw-2J>; Grm1<rcw-4J>/Grm1<rcw-4J>
- Gena151: Gena151/Gena151<+>
- dde: dde/dde
- Khdrbs1 (KH domain containing, RNA binding, signal transduction associated 1): Khdrbs1<tm1Rchd>/Khdrbs1<tm1Rchd> PMID:16362077
- Gabrd (gamma-aminobutyric acid (GABA) A receptor, subunit delta): Gabrd<tm1Geh>/Gabrd<tm1Geh> PMID:18667149
- Nr2e1 (nuclear receptor subfamily 2, group E, member 1): Nr2e1<tm1Gsc>/Nr2e1<tm1Gsc> PMID:9394001
- Foxb1 (forkhead box B1): Foxb1<tm1Pgr>/Foxb1<tm1Pgr> PMID:9409663
- Inhbb (inhibin beta-B): Inhbb<tm1Grid>/Inhbb<tm1Grid> PMID:7947320
- Slc6a3 (solute carrier family 6 (neurotransmitter transporter, dopamine), member 3): Slc6a3<tm1Mca>/Slc6a3<tm1Mca> PMID:8628395
- Mbp (myelin basic protein): Mbp<shi>/Mbp<shi> PMID:6168677
- Whrn (whirlin): Whrn<wi>/Whrn<wi> PMID:14098314
- sps (spontaneous seizure): sps/sps PMID:1363040
- Crebrf (CREB3 regulatory factor): Crebrf<Gt(YHD319)Byg>/Crebrf<Gt(YHD319)Byg> PMID:23071095
- Spta1 (spectrin alpha, erythrocytic 1): Spta1<ihj>/Spta1<ihj>
- Edaradd (EDAR associated via death domain): Edaradd<cr>/Edaradd<cr> PMID:24539712
- hubb (hyper-unconjugated bilirubinemia): hubb/hubb PMID:10627055
- Mpzl3 (myelin protein zero-like 3): Mpzl3<rc>/Mpzl3<rc> PMID:15482472
- Mest (mesoderm specific transcript): Mest<tm1Masu>/Mest<+> PMID:9771709
- Ap3b1 (adaptor-related protein complex 3, beta 1 subunit): Ap3b1<pe>/Ap3b1<pe>
- Fosb (Fos B proto-oncogene, AP-1 transcription factor subunit): Fosb<tm1Meg>/Fosb<tm1Meg> PMID:8706134
- Oca2 (oculocutaneous albinism II): Oca2<p-s>/Oca2<p-s> PMID:14402638; Oca2<p-25H>/Oca2<p-25H> PMID:9689098
- pn (pugnose): pn/pn
- Ing1 (inhibitor of growth family, member 1): Ing1<tm1Avg>/Ing1<tm1Avg> PMID:16170338
- Tnfsf11 (tumor necrosis factor (ligand) superfamily, member 11): Tnfsf11<gum>/Tnfsf11<gum> PMID:26234751
- Mcoln3 (mucolipin 3): Mcoln3<Va>/Mcoln3<+>; Mcoln3<Va>/Mcoln3<Va>

Further genes annotated to more specific terms (46):
Slc7a7, M4.8.4Djba, Afap1, Hyal2, alp, Per2, Neurl1a, cir, Mitf, Tfap2a, Ccnd1, Peg3, Sirt6, snthr, Tbx15, snthr2, Shank2, Dux, Hr, Mybl1, Sirt1, Glb1, Apoe, Espn, Adcyap1,
Lrp4, Tmie, Chst8, Sftpb, Map6, Ube2q1, Oxt, Aebp1, Krt71, Vrk3, Mocos, Ccdc157, Col5a2, Thra, ap, Tusc2, Ocln, Xrcc6, Fmn2, Apc, Magel2

Identifier: MP:0001386
Synonyms: abnormal care for newborns; maternal nurturing defect
Parent terms: is a abnormal maternal behavior
Child terms with annotated genes: abnormal nursing (37); pup cannibalization (20); abnormal maternal grooming (2); abnormal offspring retrieval (17)
